GO term: cholesterol 7-alpha-monooxygenase activity
Species: Homo sapiens
Database: Gene Ontology annotations
Description: Catalysis of the reaction: cholesterol + O2 + reduced [NADPH--hemoprotein reductase] = 7alpha-hydroxycholesterol + H+ + H2O + oxidized [NADPH--hemoprotein reductase].
Identifier: GO:0008123
Synonyms: cholesterol 7-alpha-hydroxylase activity
Parent terms: is a steroid 7-alpha-hydroxylase activity; is a oxidoreductase activity, acting on paired donors, with incorporation or reduction of molecular oxygen, reduced flavin or flavoprotein as one donor, and incorporation of one atom of oxygen
Aspect: molecular function
Evidence codes: EXP inferred from experiment; IBA biological aspect of ancestor; IDA direct assay; IEA electronic annotation; ISS sequence or structural similarity; TAS traceable author statement

Genes annotated directly (1):
- CYP7A1 (cytochrome P450 family 7 subfamily A member 1): enables, EXP PMID:11013305; IDA PMID:12077124; EXP PMID:2384150; TAS; 3 more
